Organism: Mus musculus
Source: MSigDB 2026.2.Mm, GO biological process

Members (9):
- Pck2 (phosphoenolpyruvate carboxykinase 2 (mitochondrial))
- Srr (serine racemase)
- Pfkfb2 (6-phosphofructo-2-kinase/fructose-2,6-biphosphatase 2)
- Me3 (malic enzyme 3, NADP(+)-dependent, mitochondrial)
- Sds (serine dehydratase)
- Pfkfb1 (6-phosphofructo-2-kinase/fructose-2,6-biphosphatase 1)
- Pklr (pyruvate kinase liver and red blood cell)
- Hoga1 (4-hydroxy-2-oxoglutarate aldolase 1)
- Agxt (alanine-glyoxylate aminotransferase)

Gene set: GOBP_PYRUVATE_BIOSYNTHETIC_PROCESS
pyruvate biosynthetic process
Exact source: GO:0042866
